# PPARGC1A (PPARG coactivator 1 alpha)

Organism: Homo sapiens
Source: GTRD 20.06
Method: at least one ChIP-seq meta-cluster of the factor in the promoter, -1000 to +100 bp from the transcription start site

Bound genes (112):
- AC074327.1
- AC091979.2
- AC096920.1
- AC135178.4
- ACAA1 (acetyl-CoA acyltransferase 1)
- AHSA1 (activator of HSP90 ATPase activity 1)
- AL020996.1
- AL355303.1
- AL360270.3
- ALAS1 (5'-aminolevulinate synthase 1)
- ALB (albumin)
- APTX (aprataxin)
- ATP5MC3 (ATP synthase membrane subunit c locus 3)
- BAG3 (BAG cochaperone 3)
- BISPR (BST2 interferon stimulated positive regulator)
- BST2 (bone marrow stromal cell antigen 2)
- CACYBP (calcyclin binding protein)
- CCDC117 (coiled-coil domain containing 117)
- CCND3 (cyclin D3)
- CCT3 (chaperonin containing TCP1 subunit 3)
- CCT4 (chaperonin containing TCP1 subunit 4)
- CHORDC1 (cysteine and histidine rich domain containing 1)
- CKS1B (CDC28 protein kinase regulatory subunit 1B)
- CKS2 (CDC28 protein kinase regulatory subunit 2)
- COMMD1 (copper metabolism domain containing 1)
- CRYZ (crystallin zeta)
- CSTPP1 (centriolar satellite-associated tubulin polyglutamylase complex regulator 1)
- CTSH (cathepsin H)
- CYP4F12 (cytochrome P450 family 4 subfamily F member 12)
- DDX39B (DExD-box helicase 39B)
- DDX39B-AS1 (DDX39B antisense RNA 1)
- DNAJA1 (DnaJ heat shock protein family (Hsp40) member A1)
- DNAJB6 (DnaJ heat shock protein family (Hsp40) member B6)
- DNASE1 (deoxyribonuclease 1)
- ELL (elongation factor for RNA polymerase II)
- ENSG00000252211
- ENSG00000256030
- ENSG00000268230
- ENSG00000272657
- ENSG00000280367
- ENSG00000281162
- ESRRA (estrogen related receptor alpha)
- FASTKD5 (FASTK mitochondrial RNA regulator 5)
- FBXO15 (F-box protein 15)
- FEM1B (fem-1 homolog B)
- FKBP4 (FKBP prolyl isomerase 4)
- FOXJ1 (forkhead box J1)
- GTF3C3 (general transcription factor IIIC subunit 3)
- HIKESHI (heat shock protein nuclear import factor hikeshi)
- HMGB1 (high mobility group box 1)
- HPD (4-hydroxyphenylpyruvate dioxygenase)
- HSD11B2 (hydroxysteroid 11-beta dehydrogenase 2)
- HSP90AA1 (heat shock protein 90 alpha family class A member 1)
- HSP90AB1 (heat shock protein 90 alpha family class B member 1)
- HSPA1A (heat shock protein family A (Hsp70) member 1A)
- HSPA1B (heat shock protein family A (Hsp70) member 1B)
- HSPA1L (heat shock protein family A (Hsp70) member 1 like)
- HSPA8 (heat shock protein family A (Hsp70) member 8)
- HSPB9 (heat shock protein family B (small) member 9)
- HSPD1 (heat shock protein family D (Hsp60) member 1)
- HSPE1 (heat shock protein family E (Hsp10) member 1)
- HSPE1-MOB4 (HSPE1-MOB4 readthrough)
- HSPH1 (heat shock protein family H (Hsp110) member 1)
- IL32 (interleukin 32)
- ITFG2-AS1 (ITFG2 antisense RNA 1)
- KAT2A (lysine acetyltransferase 2A)
- KRABD2 (KRAB domain containing 2)
- LINC02159 (long independently transcribed non-coding RNA 2159)
- LINC02324 (long independently transcribed non-coding RNA 2324)
- LOC100996660 (uncharacterized LOC100996660)
- MED9 (mediator complex subunit 9)
- MGST2 (microsomal glutathione S-transferase 2)
- MIR4258 (microRNA 4258)
- MORC4 (MORC family CW-type zinc finger 4)
- MRPL15 (mitochondrial ribosomal protein L15)
- MRPL18 (mitochondrial ribosomal protein L18)
- MRPS6 (mitochondrial ribosomal protein S6)
- MTFR1L (mitochondrial fission regulator 1 like)
- MVB12A (multivesicular body subunit 12A)
- NOP58 (NOP58 ribonucleoprotein)
- NRSN2 (neurensin 2)
- NRSN2-AS1 (NRSN2 antisense RNA 1)
- PCBD1 (pterin-4 alpha-carbinolamine dehydratase 1)
- PGAM5 (PGAM family member 5, mitochondrial serine/threonine protein phosphatase)
- PTGES3 (prostaglandin E synthase 3)
- PWWP3A (PWWP domain containing 3A, DNA repair factor)
- RAB5IF (RAB5 interacting factor)
- RAP2A (RAP2A, member of RAS oncogene family)
- RNF157-AS1 (RNF157 antisense RNA 1)
- SERPINH1 (serpin family H member 1)
- SHC1 (SHC adaptor protein 1)
- SLC25A6 (solute carrier family 25 member 6)
- SLC5A3 (solute carrier family 5 member 3)
- ST13 (ST13 Hsp70 interacting protein)
- STIP1 (stress induced phosphoprotein 1)
- TCP1 (t-complex 1)
- TEKT1 (tektin 1)
- TIMM21 (translocase of inner mitochondrial membrane 21)
- TSACC (TSSK6 activating cochaperone)
- TSR2 (TSR2 ribosome maturation factor)
- TYW3 (tRNA-yW synthesizing protein 3 homolog)
- UBB (ubiquitin B)
- UBOX5 (U-box domain containing 5)
- UBQLN1 (ubiquilin 1)
- UBQLN1-AS1 (UBQLN1 antisense RNA 1)
- USPL1 (ubiquitin specific peptidase like 1)
- VIPAS39 (VPS33B interacting protein, apical-basolateral polarity regulator, spe-39 homolog)
- XPNPEP3 (X-prolyl aminopeptidase 3)
- ZFAND2A (zinc finger AN1-type containing 2A)
- ZFAND2A-DT (ZFAND2A divergent transcript)
- ZNF227 (zinc finger protein 227)
- ZNF497 (zinc finger protein 497)
